microRNA set: transcription elongation factor activity (GO:0003711)
Species: Homo sapiens
Database: miEAA, GO Annotations indirect mature

microRNAs (108):
hsa-miR-372-5p, hsa-miR-6868-3p, hsa-miR-877-3p, hsa-let-7b-5p, hsa-miR-24-3p, hsa-miR-485-3p, hsa-miR-2276-3p, hsa-miR-222-3p, hsa-miR-5000-5p, hsa-miR-98-5p, hsa-miR-510-5p, hsa-let-7a-5p, hsa-miR-3976, hsa-miR-603, hsa-miR-4703-3p, hsa-miR-483-5p, hsa-miR-1283, hsa-miR-362-3p, hsa-miR-328-3p, hsa-miR-296-3p, hsa-miR-6802-3p, hsa-miR-6860, hsa-miR-3667-3p, hsa-miR-93-3p, hsa-miR-607,
hsa-miR-539-3p, hsa-miR-532-5p, hsa-miR-329-3p, hsa-miR-6807-3p, hsa-miR-320a-3p, hsa-miR-873-3p, hsa-miR-192-5p, hsa-miR-6849-3p, hsa-miR-769-5p, hsa-miR-101-3p, hsa-miR-5011-5p, hsa-miR-29b-2-5p, hsa-miR-5189-5p, hsa-miR-21-5p, hsa-miR-633, hsa-miR-4418, hsa-miR-26b-5p, hsa-miR-508-5p, hsa-miR-371b-5p, hsa-miR-766-3p, hsa-miR-217-5p, hsa-miR-370-3p, hsa-miR-383-3p, hsa-miR-616-5p, hsa-miR-3941,
hsa-miR-16-5p, hsa-miR-5701, hsa-miR-6893-3p, hsa-miR-6512-5p, hsa-miR-759, hsa-miR-4524b-3p, hsa-miR-1248, hsa-miR-767-5p, hsa-miR-661, hsa-miR-23b-3p, hsa-miR-3672, hsa-miR-1303, hsa-miR-615-3p, hsa-miR-3163, hsa-miR-3671, hsa-miR-3620-3p, hsa-miR-6864-3p, hsa-miR-939-3p, hsa-miR-3065-3p, hsa-miR-6787-3p, hsa-miR-496, hsa-miR-509-5p, hsa-miR-215-5p, hsa-miR-29c-3p, hsa-miR-302a-5p,
hsa-miR-3187-5p, hsa-miR-4485-5p, hsa-miR-29b-3p, hsa-miR-6880-3p, hsa-miR-4662a-5p, hsa-miR-193b-5p, hsa-miR-509-3-5p, hsa-miR-4282, hsa-miR-30b-5p, hsa-miR-612, hsa-miR-410-3p, hsa-miR-6720-5p, hsa-miR-196a-3p, hsa-miR-1304-3p, hsa-miR-4297, hsa-miR-6736-3p, hsa-miR-192-3p, hsa-miR-373-5p, hsa-miR-512-5p, hsa-miR-6890-3p, hsa-miR-423-3p, hsa-miR-299-5p, hsa-miR-6734-3p, hsa-miR-155-5p, hsa-miR-4797-5p,
hsa-miR-3152-3p, hsa-miR-29a-3p, hsa-miR-8485, hsa-miR-6512-3p, hsa-miR-371a-5p, hsa-miR-122-5p, hsa-miR-5581-5p, hsa-miR-1285-3p
